Gene list: nuclues and cytoplasm
Species: Homo sapiens
Database: Enrichr library Enrichr Users Contributed Lists 2020
Set type: gene lists contributed by users
Resource: https://maayanlab.cloud/Enrichr

Genes (252):
ABCE1, ACTR1A, ADAR, ADNP, AHCY, AKT2, ANKHD1, ANKHD1-EIF4EBP3, ANKRD17, AP3B1, AQR, ARL6IP4, ASCC3, ASNS, BAZ1A, BAZ1B, BAZ2A, BBX, BLM, BMS1, BOP1, BRD7, BUD31, CACTIN, CACYBP,
CAMK2G, CAPRIN1, CBX3, CENPV, CHD7, CHD8, CIRBP, CIT, CKAP4, CNOT1, COIL, COPB1, CORO1C, CPVL, CSDE1, CSRP2, CTNNB1, DDX20, DDX54, DHX29, DHX30, DHX36, DHX57, DIMT1, DNAJB11,
DNAJC7, DRG1, DVL2, EBNA1BP2, EDC4, EIF1AX, EIF1AY, EIF2S1, EIF2S3, EIF2S3B, EIF4G1, EIF4G2, EIF5, EIF6, EMD, ESF1, ETF1, EXOSC10, EXOSC9, FAM120A, FAM133A, FAM133B, FARSB, FMR1, FXR1,
FXR2, G3BP2, GATAD2A, GATAD2B, GEMIN5, GIGYF2, GNL1, GNL2, GTF2F1, GTF2F2, GTF3C1, GTF3C4, GTF3C5, GTPBP4, HCFC1, HDLBP, HP1BP3, HSPH1, IGF2BP1, IGF2BP2, IGF2BP3, KIF2A, LARP1, LARP1B, LARP4,
LAS1L, LCP1, LRCH2, LRRC47, LRRC59, LTV1, LYAR, MAP7, MAP7D3, MAZ, MCM6, MCM7, MDN1, MED1, MIOS, MKI67, MOV10, MRTO4, MSH2, MTA1, MTA2, MYBBP1A, MYO1C, NAA15, NELFE,
NIPBL, NKRF, NOL9, NOP2, NR2F1, NRDE2, NSUN5, NSUN5P2, NUFIP2, NUP155, NUP205, NVL, OSBPL8, OTUD4, PA2G4, PAK1IP1, PDIA4, PELO, PES1, PHB2, PHF8, PKP2, PLEC, POGZ, POLD1,
POLR1A, POLR1B, POLR1C, POLR1E, POP1, PPAN, PPAN-P2RY11, PPHLN1, PPIL2, PPP2R2A, PRKAR2A, PRKRA, PRRC2A, PRRC2B, PRRC2C, PSAT1, PSMB5, PSMC3, PSPC1, PTPN13, RABL6, RACGAP1, RAD21, RANBP2, RANGAP1,
RBM22, RBM3, RBPJ, RCC1, RCL1, RFC5, RIOK1, RNH1, RPL10A, RPL18A, RPL30, RPL32, RPL35A, RPL36, RPS21, RRP1B, RSBN1, RSBN1L, RSF1, RSL1D1, SCAF11, SDAD1, SEC16A, SEC61A1, SEH1L,
SF1, SF3B5, SMARCE1, SMC1A, SMC3, SMC4, SMC6, SND1, SNIP1, SNRPA1, SRBD1, SRP68, SRPK2, SRRM1, SSB, SUPT4H1, TAF4, TBL3, TCOF1, TDRD3, TECR, TIAL1, TJP2, TLN1, TMEM43,
TNPO1, TP53, TRIM27, TRMT1L, TSLIG3A, TSLIG3B, UGGT1, UPF1, USP10, USP16, USP9X, UTRN, WDR12, WDR18, WDR59, XPO1, XRN1, YTHDC2, YTHDF2, YWHAH, ZC3H11A, ZC3H11B, ZC3HAV1, ZCCHC3, ZFR,
ZNF148, ZNF598
